Transcription factor: CTCF (CCCTC-binding factor) (part 1 of 6)
Species: Homo sapiens
Database: TFLink, small- and large-scale evidence

Targets (18759):
CMYA5, DIP2A, CDC73, ABCA9, ZNF80, DAPL1, SGSM1, KPNB1, HOXA10, SLC37A2, MED24, HMGCS2, TCF21, MOB3A, MFSD12, LCE5A, IZUMO2, KRTAP17-1, MAFK, PIK3C3, MMP25, MUC1, MSMP, TRAJ56, KITLG,
CSF3, PCDHB15, ANXA9, QTGAL, NCOR2, FBXO38, STX3, NBPF19, CLN3, MYH15, NUMB, RGN, GAREM2, HTR2A, IDH3G, KLHDC7B, SELE, NME7, MS4A3, PDE4D, COQ6, SLC43A3, UAP1L1, COCH, BST2,
MRPL2, MCTS1, TMEM213, IFIT2, TDP1, STX2, RAD54L2, GSG1L, PRR15, XPOT, LRG1, ARHGAP8, C1orf105, EDC4, KRTAP10-3, KDELR3, RPL3L, CATSPERD, ALDOA, PRB2, GPR31, MED8, NOXRED1, PTPN23, SRR,
SLC71A1, NPTX1, MIIP, SLC68A1, DDX27, ETFDH, CD7, DDX17, RAD51AP1, ZNF521, PUDP, RP2, PPP1R1C, KIAA0232, HDAC5, TIGD7, PLA2G2A, WDR45, DACT3, FERMT2, CD164L2, UBE2N, ATRIP, PCED1B, HNRNPAB,
CHRDL1, ALDOB, LIN7C, SACK1A, LPGAT1, EPAS1, PTBP3, C12orf43, TIAM2, MCM5, UBXN8, MYO7B, ATG5, PLEKHB2, FSTL1, TROAP, ZFPM2, FAM217B, B3GNT3, OR2L5, IGHV7-4-1, LBHD2, MIEF2, LGI2, RNF223,
UTP15, CACYBP, ADGB, FABP7, API5, C16orf86, ANKRD13C, ING2, PDRG1, STK39, EBAG9, MRPS2, EIF5AL1, TAP1, FNDC4, ZNF440, CRIM1, DMPK, TNFRSF10B, KRTAP3-1, DMP1, PAOX, DBP, ITPRID1, PRPS1,
SMOX, MYH2, NOX3, PKDREJ, CALHM5, NAB2, THYN1, TANGO2, GRIA4, BCOR, OLIG1, DNAJC4, SLC4A10, TMEM200B, TSEN54, ZNF324B, CHRNA10, LAMC3, GK, KYAT3, WFDC5, DGKK, MYPOP, PIEZO2, DMXL1,
GPATCH3, TCEANC2, ESPN, RABEPK, LRRN4, OR2A2, SLC35B3, MDH1B, ASPHD1, TARS1, PRDM15, SBDS, PBX2, LAMP2, SMKR1, CWF19L1, RIPOR3, KRTAP5-5, INTS11, HCN1, FHIT, CFAP92, CCL20, ZBED6, AKIP1,
IL34, FOSB, TMEM39B, RCHY1, DGCR2, PTPDC1, PKIG, ZDHHC19, OR10D3, TAFA5, NXN, SPHK2, MED16, RAB38, MACIR, ERBB3, RCC1, ANKRD28, SPOCK2, EEF2, RAB11B, CREG2, TNFRSF1A, MYADML2, CLPP,
IMPA1, STMP1, AOAH, AQP2, HCST, DENND1A, ATP5MC3, TRAV13-2, TESC, WFDC6, MT-ND3, NUP37, PARP1, STIL, AFF3, KRT40, REG1B, CWC25, PHF24, RPS15A, CNOT10, PTPN14, PPP1R14C, ZNF224, DBNDD1,
TWIST2, PRMT7, FTO, C3orf49, ATP6V1F, SORD, AP3B1, CYB5R5, B2M, ZFP41, HTRA1, SND1, IGLV6-57, NMS, NIN, ZNF414, YES1, KLK2, ADAM12, PDCD1LG2, HAUS5, PABIR3, SCAMP5, SNX27, SLC30A6,
FRAS1, NEK9, CCDC124, GSX1, CFI, UTP11, NABP2, SCCPDH, CREB3, ADH7, ASB15, FOXQ1, SIT1, EMC3, RAB14, YPEL4, HYDIN, GLA, ESRRG, FSD1L, MRPL48, PDE6G, CLIC6, PRSS45P, NEK7,
OLFML2B, ZNF281, INTS10, OGFR, UCN, MMP10, PC, SLC15A4, FAM133B, CAPN3, AAGAB, CIMAP2, CNPPD1, TRBV2, EME1, POLR3GL, TAF9, NPIPB9, PRNP, RPL5, PCSK2, CYP1B1, NELL1, CYSLTR1, PIP4P1,
COPRS, RDH10, SGTA, GLI3, TAX1BP3, KCNK18, SNAPC4, USP50, ATG14, AOC2, IL9, ECM1, LRFN5, PSMC3IP, DOCK4, CLDN3, PLIN1, MRAP, MED20, PGPEP1L, MAN2A1, CCER1, MBOAT1, EDN2, PIERCE1,
TRBV24-1, ANK1, OR10H5, EHD1, FAM53C, SGO2, HYLS1, AKR1C3, SHCBP1, RGS2, CPOX, TOMM34, XKRX, IL36R, NEIL1, GLOD5, FLT1, OR2T12, MPDZ, AQP6, ACSL5, SAMD3, COPS6, CHCHD7, METTL21C,
DFFA, NCK2, SLC7A5, HAPLN3, BACH1, CSH2, FGF18, WDR1, NFE2, PEX11A, IRGQ, DDX46, OR5AK2, TPPP2, TRAV9-2, EI24, BAG1, SGF29, FAM25G, THAP12, C10orf55, RPL37A, C11orf97, ZNF318, TECPR1,
LRRC3C, SPINK9, ERGIC3, G6PC3, OGDH, MXRA5, MYO7A, ERC1, CCN5, PTPRS, ARL14, KLF8, STK16, CIROZ, PNPLA7, ZNF267, SLC36A3, CDCP2, ZCCHC12, CHRNE, TMEM51, PRR27, CHRNA2, ACOX2, RHOH,
ZFP82, PRAC2, LHFPL6, HVCN1, GLB1, TRAV3, PAPOLB, CDC26, AGFG2, IQSEC2, AASS, EIF1B, NAGPA, PINX1, PTPN21, DRD5, SP1, CLLU1-AS1, TIGAR, TRIM45, IL18, ZNF761, C5AR2, ZNF138, AR,
HPX, SRSF3, VWA5B1, ALKAL1, CREB3L1, ADGRE3, RALGPS2, TMEM186, CCNI2, GLIS3, RAET1L, FRAT1, CELF5, TSPO, PCDHB9, PSMD13, FMN1, OVOL1, FITM1, DUSP15, ERICH1, TGFB1I1, COQ8B, CRYGN, H2BC12,
PARM1, ATP5F1C, IL1RN, NHSL2, MRTO4, TRIM66, EXOSC3, SLC26A10P, FAM219A, TBC1D13, HTATSF1, ADGRG7, TBX10, ADAM2, SMYD5, SEC63, KRTAP10-4, ZBTB5, TENT5C, PPP3CB, FAF2, FAM171A1, CYP11A1, CRHBP, RABEP2,
PAK1IP1, RORB, MRGBP, OR10G7, ZHX1-C8orf76, SERPINB2, KCNAB3, SH2D1B, TP63, VWA5A, SLC25A25, EFEMP2, C6orf163, EMC6, SP110, SETX, PCDHGA6, PPARGC1B, H2BC18, ZNF524, C20orf203, MBTPS2, RMND5A, KLC4, ZMYM2,
EXOSC10, NIPSNAP1, STRA6, PALM2AKAP2, MSH4, CSHL1, TXNDC11, WNT7B, SVEP1, CTSZ, ZZEF1, H2AC7, NIT1, LPL, FAM178B, DEMA1, EWSR1, SCN4B, METTL15, TRPM2, ABCA8, AFAP1L1, POLR2F, PTCD3, SMIM3,
MED23, KRT77, OR2M7, DOK5, ADCY1, STX5, ITGA7, OGFRL1, TMEM50A, TCF19, MBD6, SLC41A2, RBBP4, AVIL, TMPRSS9, MGME1, DPP8, SNX18, CDC50A, ADAMDEC1, ZBTB39, AMHR2, TRPC4, ABRA, BRINP3,
ATP5PD, GRM7, RETN, DEFB124, TCEAL6, FMO1, SARDH, CFAP69, SCGB1D4, THUMPD1, PCCB, WIF1, THY1, RNPEPL1, MKNK1, HLA-DQA1, XCR1, PIP5K1B, TDRD5, FLOT2, SYT17, TLR5, PCDHGA1, HSPA12A, BCLAF3,
NOG, MED25, AMBN, SYNJ1, TRAJ19, HS3ST5, SUPT7L, ZSCAN10, LZTR1, GPR137B, NARF, DYNLT5, CCDC198, ANK2, FBXO45, ANG, FBXO25, KRTAP13-3, HTT, GRB10, ADAMTS13, MYOM1, QTRT2, PPP2R2D, FAT3,
RAB3C, AP3M2, CMKLR2, OR14I1, STAMBP, NEK5, IFITM3, DEPDC1B, SLC7A4, IMPACT, ZDHHC17, PRPF38B, SON, MTMR9, TRAJ6, ART1, ITGA3, TAS2R4, RPP38, LPO, XPA, CIDEB, FAM124A, FAM3A, ELAPOR1,
STRADB, CRYGD, GRK7, NACC1, TMEM150A, SMTNL2, RGPD4, TAAR6, CYP2A13, ANXA2, PCNX1, IGHJ5, EVI2B, SLC35A5, BICD1, PRKCD, ADAT3, BTLA, PROM1, FAM117A, ZNF678, TRMT1, PBOV1, GSC2, TSPAN15,
NEDD8-MDP1, SHANK2, UNC93A, MAGI2, LY6K, BHLHE40, C5orf67, CLEC5A, SLC35H1, PP2D1, HMCN2, EAPP, NDUFAF1, RCC2, PMFBP1, SNCB, RAD51D, CA4, SLC30A1, WDR19, FBXO5, MFAP2, SERPING1, P3H3, TAL1,
RNF139, WDR55, NPEPL1, FEM1C, TFAM, C2orf78, TM4SF1, FBRS, NDUFAF6, PCMT1, H2BC15, EDC3, CXCL3, FAM151B, HEBP1, AMMECR1, FKSG49, SMIM9, TMEM169, MAGI1, TMEM178B, ERF, KCNJ8, TFEB, FAM185A,
IDS, YPEL2, TTC3, ZNF106, DCAF8L2, FOXA1, PLAC8, CLCN3, ZNF776, DOP1A, CCDC81, ANKZF1, SLC22A12, LYLDT1, TREML4, ACBD6, C21orf58, PKP4, FAM43A, BTN3A2, ATG2B, GH1, WDR87, OTOF, BMP15,
DGKZ, DNAH1, SBK1, PCDHB2, PDLIM2, LRP1B, FAM218A, ELMOD3, TMEM275, ADGRB1, VIPAS39, DCLRE1B, DNAAF2, EPS8L2, BCAN, SLC12A8, SLC19A4P, RRP7A, ATP6V0B, STYXL2, ALPI, CRLS1, DSG1, IQCE, OR2AG2,
CNOT6L, SLC13A4, PRSS54, RNF145, PCDHGA7, OR5AU1, INO80, MMP14, SPTAN1, XXYLT1, RRP1, TLL1, CCDC15, IGHV3-66, LRCH4, NAALAD2, SCRIB, NDUFS2, FOLR1, ZKSCAN8, RNF222, LDHAL6B, AGO2, SOD3, ZNF311,
PMEPA1, KRTAP4-9, CIDEC, SIRT3, ATP8B1, MAGEA11, LARP4, SOBP, ABL2, CCND3, CERCAM, EPHA10, CC2D2A, MRPS24, NDUFS3, GHRH, C1RL, UQCC1, SHOX2, GLIS1, SRC, E2F8, PXMP4, AIFM1, DSG3,
WDR25, LBR, GIP, SOX30, BBLN, TEX264, CNGB1, ALCAM, AGR2, PPIL2, C8orf74, CARD19, TRAPPC12, CD27, H2AX, CTXN1, IGSF23, OR1A2, CIMIP2C, RPS10, VPS33A, RDH11, ZNG1A, LAMP5, LMBR1,
RPS8, GPR87, BAP1, FCHSD1, TRPM4, SPMIP6, RPS6, SANBR, SSBP3, MMP19, UGCG, HIVEP1, ARL6IP6, HDC, ADCY4, SEC24C, NEK2, RO60, BHLHE23, MDC1, ENTPD5, RHOC, SECTM1, CEPT1, PTP4A3,
NCBP1, PLSCR3, INF2, IGHV3-15, RAB31, N4BP3, MAOB, HSCB, GRM1, CRHR1, HNRNPUL1, TMEM67, METTL9, LIPK, ZMPSTE24, PPARD, FBXL14, LIN54, CCDC122, ERC2, WDPCP, AGPAT3, SLC38A5, C4A, SCML2,
MST1, FUT9, MROH2B, KRT79, LAS1L, LDHAL6A, DHX29, TLR7, RBM23, TEKT5, C3orf52, PLEKHM2, DPEP1, TRAV18, TMEM245, CD300A, GYG2, MTCL2, BAG6, CRCP, CCL2, FLYWCH2, MYL6, CNBD1, SYNE3,
PHPT1, DSEL, KRTAP9-6, CIBAR1, GATM, TPRG1, LGALS1, TPX2, MARVELD1, MYBL1, HELZ, MED22, CCDC42, DRAM1, MLANA, CTRL, ME2, PRKRIP1, PCDHA11, PHB2, PLAAT3, JPT2, ALPL, PFN1, FKBP1C,
PCDHAC1, MBLAC2, CERS2, ZNF608, CENPX, UBE4B, SGCA, KATNIP, C1QTNF2, ERO1A, METTL2B, BTBD7, ZNF382, MTIF2, RHEB, LY6D, ACP1, ZNF154, TRABD2A, INO80B-WBP1, PHF20, DIO2, SCARF1, TASP1, TSKS,
E2F7, RHOT2, PDAP1, DAB2IP, WDCP, DNAH11, CARD11, TOGARAM1, RAD51AP2, PHTF2, ZNF320, PELO, IGLV1-44, SIPA1L2, NWD2, MRPL19, SMIM39, TRPV6, CTR9, TOX, GPR78, HTN1, ZNF77, ZNF93, MAGEF1,
DCTN6, PYHIN1, ACP7, SYNPO, NUP210, NAA40, ALDH3B2, OR2L8, PAK5, SAMD5, TIMM50, SUN3, OR5H2, FN3KRP, LRRC36, UQCC5, SLC10A4, ADAMTS5, RPS9, TSGA10, OPN4, RPS23, ZNF235, ADSL, SLC39A6,
WWOX, HMGN2, ST6GALNAC1, KLB, MAPRE3, AIFM3, PTGFR, RHBDL3, PLCD3, EDDM3A, DACH2, HIF1AN, PROSER3, KRT20, NAA60, MRPS34, PAGE1, ADGRG1, IGKV1D-33, MTLN, DYNLRB1, RPLP2, TYSND1, GLI2, SLC13A3,
HSPBP1, POLB, DUS1L, PLK1, FGR, TM4SF4, SOWAHA, KLHL25, TM4SF18, PHF14, BDP1, CSDC2, OR6M1, REDIC1, NLRP11, LANCL3, RPL38, AHSA2P, RBBP8, AKT3, TFIP11, GALNT1, TRIML2, ZNF799, OR8A1,
TRBV12-5, F13B, ARFIP2, IGKV3D-20, FOXA2, RAB3IL1, KNTC1, SHOX, HSP90B1, AP4B1, COPS7B, GRAP2, EPS15, GYPE, BLOC1S6, ZNF836, ANKS1A, ZBTB9, REPS2, NR2F2, FOXE3, UCP3, SMIM7, ANXA7, PGM3,
BLCAP, ABCC11, BPHL, BCLAF1, ATP8A2, MTA3, VNN1, IL12RB1, RNF213, NFKBIB, APOL5, ASTL, PIK3CA, ZNF225, NAIF1, ATP5PF, NOVA2, MYC, DCP1B, RASAL3, TCHP, TMC4, C3orf22, ARGLU1, SHROOM4,
PLEK, KRTAP13-1, UQCC6, IL17REL, ELF5, TIMM13, SSR1, CFAP65, PIGP, SNORC, MCM6, CSTF3, ERMAP, PADI3, SLC35E4, FTSJ1, CDCA4, IRS1, IDH1, ZBED2, SLC41A1, URI1, MATN2, FREM1, SPMIP10,
EEF2K, MEPCE, CPEB3, TBX15, PPP1R16A, NPM3, FBXL12, MAP4, NAGS, GRK4, APOLD1, IL20RB, TRA2A, UTS2B, TBC1D12, EIPR1, RSPH4A, PFAS, CFAP100, INTS6L, IL36RN, SCN2B, TM9SF2, PRSS48, CADM3,
TRIM67, TCF12, NFU1, SNED1, CEP170B, RMDN1, EIF2AK1, XIRP2, OR8B12, BBX, TMEM25, TRPC6, DUS4L, SNAPIN, TRIP11, ATAT1, RBFA, CHST7, OR7A17, ISY1, CPA2, GTF2IRD2B, OTOA, ACADL, APLNR,
ARMC6, MAPKBP1, IFT22, RAB6D, DHX35, GNGT1, SCD, SGK2, B3GNT4, PIAS1, GPR27, DPH7, MAP1LC3B, CASK, HEYL, ZNF780B, IFT25, LIX1L, KPRP, DNAJC5G, HOGA1, ETFRF1, MFRP, ESCO2, DVL2,
DHX34, AIF1, IQGAP3, KLHL21, ZNF233, C11orf68, TCAF2, PCDHB12, WDR49, LIF, FUBP3, TMEM220, SLC45A1, PPP1R3C, TRGV4, PCOLCE, TLN1, SYDE1, MEIS1, PTGER2, ISLR2, VSIG2, DYNC2H1, CDK19, TMEM161B,
MIA, SLC22A4, FBL, CENPA, CYP26A1, ABCA7, CHRNB3, CSRNP3, EPCIP, LRRN3, FAM184A, XYLB, USP40, CAB39L, CTU2, ITPRIPL2, SCN2A, CBLN3, PRAME, APCS, FXR2, KRTAP15-1, TMEM255B, PIK3C2A, CEP57,
ODAM, OR2D3, KRTAP19-6, SMIM22, VSIG10, DUSP5, ZNF350, THBS4, PLK4, SP4, SLC20A2, GNAZ, PPP1R27, KLHL4, ERAP1, OR9G1, UBE2U, PCDHGB4, DTWD1, WBP11, LIAS, CSRP2, MNX1, B9D1, SGSM3,
SMOC2, DHX32, FAM120C, GTPBP10, FAM120A, GALNT13, PCDHGA12, PTBP1, CFAP74, SCAI, ZFP69B, TMEM11, ATP13A2, RPA1, TMEM108, FBXO17, CCDC127, ABCA12, FIG4, PRSS23, UGT2B17, GABRA3, INSRR, COG6, EEFSEC,
ELMOD1, ATP2A2, PRKD1, ATP4B, SLC22A23, SCIMP, RBM42, FGF4, NEURL3, ATOX1, LINC02694, GNPNAT1, SCARF2, ZNF140, GCM2, CRBN, CSNK2A3, EPB41L3, SNX4, ZFP64, LLGL2, SKP1, RXYLT1, SHISA6, HORMAD2,
USP39, NAA50, SYPL2, AQR, SOD1, OSGEPL1, KCNK4, MDFIC2, NMU, DPH6, CALM2, CD79B, SLC35E2A, ZNF879, CORO1B, CCAR2, SPINT2, LCE3A, IGLV3-9, ESRRB, ITIH1, TPCN2, IRF3, MSI2, TNXB,
IFT54, OMA1, SLC19A3, FGFBP3, AP5B1, NEFL, CPT1C, ESYT2, CEBPZOS, USE1, SEMA6C, PSAT1, SLC7A2, TCF25, FTSJ3, CAPS2, ARHGAP15, CDK2AP2, EPHX3, APBB1, RERE, KCNK9, FIZ1, PENK, IGFL2,
DNAJB2, TRIM6, PPP6C, TEX11, ADAM30, DHX57, GPR34, SMIM24, MOG, SELENOP, TMEM35A, RADIL, ZAP70, BTN1A1, CDC42EP3, RASSF1, LURAP1, COL10A1, INSYN1, PPP2R1A, LOXL2, TULP1, DDX11, SNX20, SCEL,
GDA, ARL13B, GET4, NRG2, TAF5L, BAIAP2L1, ACVR2B, EGR1, CC2D1B, PAWR, NAP1L2, MTRNR2L12, CCDC177, MC5R, C17orf107, TNFRSF12A, MRGPRE, PAFAH1B3, MOB3C, SETD7, FAM120B, PRPF4, GLYATL1, DYNLL1, PSAPL1,
RGS22, ALDH9A1, H2BC13, CCNQ, PDLIM7, TAS2R8, HOXB3, ERCC2, TTC39A, PLCZ1, FAM240C, ATG12, HEATR5B, TCP10L, ZNF546, SEPTIN2, LRBA, PRR29, CXCR3, MAK, ARSA, SNX9, CTPS1, MAB21L4, GPN3,
TRAV38-2DV8, PRR25, GREM1, NRXN2, GAL3ST2, RHOA, TRIM22, MRPS5, LPA, PDE6D, TEX13A, RCN1, DAPP1, C1QC, CFAP96, POLN, IRF8, ANO8, ZNF92, KATNAL2, WDFY3, RSBN1L, COP1, LHFPL1, PKP3,
TSPAN8, CD8B2, IRF7, MINDY1, DSC3, TRAV39, TUBA8, CST6, NCOR1, IGKV1-12, PHF2, GCSAML, PTGDS, ZNF385A, B4GAT1, RSAD1, RCE1, PPFIA1, CDA, AVPR2, CCNT1, GLCCI1, MDH1, IRF2BP1, HDHD2,
GRK6, EIF4B, SAPCD2, CBY2, EXOC4, KDSR, PAICS, H2BK1, UGT1A7, DNAI7, CCNL1, PRRT4, SASH3, ANKHD1-EIF4EBP3, KCNH8, NIPAL1, LRRC58, MIA2, GTF2F1, ISOC2, PTRH2, AKAP17A, ZNF404, PYM1, C11orf87,
RPL34, TBC1D7, ZNF613, CYP46A1, NOPCHAP1, SERPINB6, DPP9, TRAPPC8, DHX36, CLCN4, RPL39, SMARCD2, DDI2, PLPBP, PTGR2, COG3, RPS12, OR6X1, NPFF, KIRREL1, TCEAL3, IGFBP5, UNC5A, LAMTOR3, HECA,
DSN1, B4GALNT3, GOT1, PAX4, HOMER3, TRAJ41, RNF8, SNX33, ANKRD35, MYMK, FER, SALL4, SPEM2, ECHDC3, CASP1, ALKBH4, S100A8, SFMBT2, CACNA1C, ESS2, RPL32, TAFAZZIN, PARP14, PTGIS, ZNF182,
PRR19, MICAL2, GSR, PLA2G1B, BPIFB3, OR4D9, HABP4, N4BP2L2, RER1, GPER1, EFCAB14, TMEM238, SFI1, ZMYND15, GRM8, PEAR1, BRMS1L, MDM2, GUCY2F, TCP11, TRAV8-1, FBXO34, ODAD1, IGKV3OR2-268, MS4A4E,
LYPLA1, MTRF1, FXYD6, ZNF700, DEPDC1, TMCO1, RBM24, PIGR, TMEM259, FOXC2, IL1B, VPS37A, FERRY3, ZNF589, WNK2, EPHA6, SLC9B2, RESF1, BRIX1, EVX2, NADSYN1, MPZL2, CAPN8, ZNF610, CIT,
FAXC, DYNLT2B, MKNK2, GLCE, HBP1, ARID4B, COG5, PACSIN2, ANGPTL4, C20orf96, SPEM3, SMARCC2, GUCD1, KCNIP1, GRIN2A, CCDC97, SH2D5, KBTBD4, NKAPD1, SLC16A8, HSF4, ZFAND1, GRK3, ZC3H12A, THBS3,
TNFSF15, EEIG1, FAM13A, IGKV2D-40, ANXA2R, C4orf54, AMIGO2, ZC3H3, IGFBP1, PRPF8, NIPAL3, WDR90, LRPAP1, HOXA11, MAP3K11, OR9K2, CD37, CCR7, PREX1, PABPC1, PGA3, FAM107A, RNASE11, KCTD1, KCNAB2,
GOLGA4, CCZ1B, NXPE1, SHD, ACKR5, SEC14L2, PGA5, MED12, TDRD3, FBF1, TEDC2, ILK, TIGD3, C8orf89, NLRP14, R3HCC1L, KCNH4, AARS1, MATCAP1, PAH, PTCD1, MAD2L1BP, TCEA2, ADAP2, ARHGAP21,
PSG7, LYPD1, LCMT1, SBF1, ATP6V1C1, TMEM94, EIF1, IGLJ3, CDON, KLHDC8B, PSD2, KCTD18, AP2A1, XPNPEP3, FBXW11, SOWAHC, FLNC, TSPAN17, YIPF4, FAM111A, UBAC1, IFNA6, SIDT1, GDNF, ZNF789,
DNAAF1, LRRC74A, PMEL, TBC1D20, DOK6, GPAM, MED13L, TUBGCP4, FXYD4, SMCHD1, ZNF3, KCNRG, RPL13, OXSM, PPP1R14A, PLEKHB1, GPHRA, SLC38A3, SLC24A5, IER2, ZNF85, NIPA1, FABP12, PPP1R15B, LAIR1,
VPS33B, OTUD1, ZCCHC9, MCM8, UNC13B, SIM1, DET1, HMHB1, TEX29, NACC2, IGKV2D-29, UBALD1, CRISPLD2, RNF183, R3HDM4, MITF, FAM161B, IFIH1, TUB, NUP188, PHF13, ZHX3, SPRR1A, ZNF335, HSBP1L1,
RAMP3, METTL6, PI15, MTSS1, HAMP, WASHC2C, RPL26, GGPS1, KIF5B, HIC2, AAR2, ANKRD42, OR5H6, KIAA1328, GRID1, CIMIP1, ERG28, SLC25A28, GJA5, NOL4, CHMP1A, ZMAT4, CPSF7, ABRAXAS2, SHTN1,
TNNI3, KLK3, GCNT7, LBHD1, GBP4, PGBD2, BMPR1A, NDFIP2, RASSF6, RSL1D1, SOX2, TTLL6, TRBV9, EPGN, HDHD3, CCDC12, SALL1, VTN, NCOA5, TCHHL1, DNAJB13, MAGEE2, MIB1, LTAP1, RBPMS2,
TEX13D, TMEM106C, CT45A10, HIGD1B, DNMT3L, HNF4A, CCDC69, AP1M2, COPE, IFTAP, C4BPB, COL25A1, PPP1R9A, GLS2, ATP5F1B, ST20, RPL36AL, LCNL1, PEDS1-UBE2V1, HOXC10, CCDC17, IVL, KLK11, OMD, ZNF408,
U2AF1, TCIM, NR1H4, LHFPL7, RALGPS1, SBSPON, CHCHD1, TERF1, SETMAR, SH2D4A, DRC2, IREB2, EXOC1, OR5H14, ADRA2A, TMEM254, MTMR6, MRPS12, DCAF15, KRTAP19-2, IL12B, ZBTB32, IMP3, CENPP, YLPM1,
MCM3, MIMS2, PEX11G, DCTN2, STX16, FIGLA, CDK5RAP1, SLC60A1, LRP4, KAT2A, MMP16, NR2C2AP, MIXL1, DQX1, SLC2A2, KDM3B, RTL8A, PITX2, PRR32, HPS6, NUGGC, SRPK2, PGP, TRIB1, DCTN5,
BCL2L10, OSM, NGEF, IPMK, PRELID1, FBXO39, CIMAP1D, SOX18, DEFA6, A2ML1, NEFM, ICMT, JPT1, SIL1, EPHA1, TMEM126B, DCAF12, METAP1, TNF, YIPF3, HNRNPF, SPG21, JCAD, ZNF471, SERPINA7,
ARMC10, FBXO15, OPN5, TULP3, AHSP, MS4A8, MCM7, BTBD19, BCL2L14, C5orf22, MUC5AC, NAXD, EPB41, RASSF9, BRCA1, EEF1E1, LIG4, TRBV6-1, DMWD, SLFN13, UPB1, TMEM145, LCN12, CAND1, SKAP1,
IFI30, MYCL, THOC2, AS3MT, NDUFB7, CBX2, PPP1R35, BCO2, PDPR, QARS1, TMEFF1, SLX9, TMIGD3, FGFBP2, HNRNPM, CDC42SE1, GOLGA8J, PROB1, GTF2H1, MAP2K5, DHRSX, AKAIN1, CSF2RA, SLC27A6, NR1D2,
GMDS, CACNA1S, AGTR2, ECSIT, GRHL2, AMY2A, GEMIN8, SCRN1, AUTS2, MLPH, CHRM5, SLC25A48, TUSC3, ZFP69, CFAP206, SIX2, UFSP1, NIPBL, UBE2G2, UBR1, CNTN3, RAD52, IDH2, LILRA5, TH,
TRAV29DV5, ATF5, SLC38A2, WNT2, FAM174C, APOE, CYS1, SMCO1, RBM47, CPEB1, MBLAC1, STOML1, TOMM22, DNAJC17, STOM, NUDT15, CAVIN2, PIGV, MEX3D, NAA38, GJB4, FASTK, ARID4A, TGM3, OR11G2,
ARHGAP11A, MYH4, C2CD5, IPO8, NUSAP1, POMZP3, ZNF668, KLK8, SOX8, SLC2A12, HSD11B1, ZNF841, LHX8, STK11, COMT, EBP, FCMR, ZNF251, ANXA13, BRAT1, FANCD2, DEFB121, CUTC, ADISSP, UBQLNL,
CYC1, PLXNC1, ACADM, SNAPC5, SH3TC1, TMSB10, PHKA1, JPH3, RAD17, SLC35F3, SAXO5, PKNOX2, AMIGO3, PTF1A, DHRS4L2, RPTOR, PLPP2, CCDC184, RUFY1, SMIM19, TPM4, LCE1B, UQCRH, KLHL13, ARHGEF38,
ACBD4, TLR1, CLHC1, GYS1, SNAP29, FGF17, COL6A2, ERCC5, PAK3, PAIP2, ITFG2, SLC50A1, WLS, LACRT, SLC7A3, PCDHB1, DCPS, DUSP29, ZFYVE9, MGLL, HARS2, SLITRK5, FCRL1, RNF5, SCIN,
LINGO1, ADIPOR2, CXCR2, NABP1, ICA1, ADA2, GADL1, LTBR, ZNF432, VCF2, IL10, OR51A2, OTOP2, TMPRSS11D, NCKAP5, DOCK8-AS1, UQCC4, PDZK1, ZNF341, ELOA3DP, OCM2, ADGRD2, TAS2R16, RPUSD1, CAMK2A,
THSD8, SDHAF1, EED, DDR2, GUCA2B, DHX15, NUDT21, NOL9, PSEN2, ANO9, SIX3, TMEM231, KLLN, TNMD, RNASEH2C, FBXO43, PRUNE1, AKR1D1, CYP3A7, OBP2B, H1-1, MRPL47, BMP7, RAI14, SCGB2A2,
SMIM33, KIAA0319L, HMGCS1, GABRG2, ADAT1, GLUL, CDK14, ZNF417, CYB5B, PLEKHA8, CD300LB, DYM, LOXL3, LSMEM1, ITLN1, RASGRF2, ZNF541, AMIGO1, HINT1, BRD3OS, PILRB, GLIPR2, FAM204A, PLEKHG4, SESN3,
CEP192, RNF128, CARMIL2, ADAMTS16, ZEB2, SLC52A2, PARP12, ZRANB3, NBPF6, GRIN3B, B3GNT5, DISP2, DDX60L, PITPNA, HRH1, SERPINF1, GABRA6, ZNF469, SUN2, GNL1, CCNF, BTBD3, ZDBF2, SLX4, ARHGEF40,
LAMA3, CCK, GFM2, SELENOF, PABPN1, MFSD8, ZNF880, MAPK10, MTRFR, HOXC11, SKIL, RPL24, ZNRF3, CCDC149, IKBIP, CLNK, UBE3C, UGGT1, CXorf65, OMP, ANKRD54, CCDC28A, RUNX1, UBQLN3, HELZ2,
PHOX2B, RNASET2, DNAH10, CCSER2, MRPL10, PTX3, TOMM20L, CRIPAK, GNA13, SCAMP2, SLC35F2, MYOZ3, CD2AP, ELF4, SCAMP1, SRSF12, HERPUD1, CCR9, KCTD11, CYP2D6, CMTM6, LRRC42, SPTSSA, UVSSA, MICOS10,
EGFL8, COLQ, CLEC17A, DCDC2B, RPL7A, ERLIN2, POLR2M, ADCY3, CTSF, DEFB123, RINT1, ASCL4, GNG4, OCC1, RLBP1, ACSL6, PLAAT1, GRAMD4, PTEN, NLRP9, RFX2, ACRBP, FAAH2, PHLDA1, SCG5,
HTR1F, OR2B6, NFE2L1, ZBTB48, METRN, PARD6G, LDB3, CORO6, ANXA8, WFDC12, STAU1, SNX13, PTPRR, KBTBD6, KIF25, VASH2, PPP1R3A, ENPP3, SEMA4D, OR6B1, TEC, INMT-MINDY4, PTRH1, ZC3H12B, FGFR2,
CCL15-CCL14, ZBTB47, C8G, SLC39A5, SAMSN1, POLD4, ALS2, SMYD1, SV2A, PPP1R13L, PLIN4, MYOZ1, CAMKV, ABCD2, IGSF1, ATOH7, CRYGB, TMCO6, ENOX2, GLRB, TRAV12-1, SGCE, PLEKHG2, IL3RA, KRTAP10-2,
CYP26B1, SIGLEC5, CT45A3, SAXO2, SPATA3, RPS3, PNN, IGHV3-7, PPP4R1, OR6Y1, TUBB6, EIF1AX, MTFMT, SMARCAD1, APBB1IP, SLC25A35, ZNF682, URM1, TIMP3, UROS, INSL4, ELF2, PRCP, ZNF622, ENC1,
PALMD, CFAP61, FZD9, SPTBN4, CNTROB, R3HCC1, ARMC8, H1-5, AURKAIP1, CYP24A1, CYP4F22, FAM89A, RAD1, GPC5, EFCAB8, TIAL1, PRXL2A, ANKRD34B, COPS4, PNKD, TMEM101, FBXW5, CGB7, ANGPTL3, VPS37B,
SYK, EFTUD2, S100A12, ANKRD12, ATP1B1, TUBGCP2, KLHL11, SAG, GJD3, TRAIP, ZNF329, TEX48, SCML1, KRT83, STRN4, IL23A, H2AC18, ZBTB49, LDLRAD3, UBE2W, NUDT2, SHH, IQCN, ANGPTL6, FN3K,
FCRL6, GAPVD1, OR4X2, SPCS3, ERFL, DMXL2, SLC25A14, PLEKHA2, SIAH3, MRFAP1L1, NSMCE1, TRIB3, HELB, ASNS, SLAIN1, TCTA, LRRC7, IGKV1D-43, TRGV11, ACAD9, SLIRP, KREMEN2, GH2, STK35, ARRDC4,
IRF2BP2, LMLN, ZHX1, ZACN, HENMT1, KIR3DL2, MFHAS1, C3orf85, ALOX15B, STEAP3, JADE2, NFIL3, CASTOR2, OR13C4, SLC26A1, TOR3A, PPP1CA, HPF1, GPC1, TRBV7-3, IGKV2D-28, PAQR5, NYAP2, TMC6, EFEMP1,
PRX, ZNF226, CLMP, TACC2, ADGRE2, RBM39, CLASP1, HOPX, HBE1, MRPS18A, ENPP5, DPF1, SELENOI, ATAD3A, ELOVL1, PRUNE2, IGKV1-6, SLC22A24, TMEM170A, PI4KA, IGHV1-69-2, ASMTL, GNA15, TTK, GNG12,
CEP70, PSMA1, IGKV6D-41, HEY2, FAM135A, APOL3, SRSF6, RPS6KA4, KCNMB2, RBM38, DGKI, NFYA, MYOG, MMP9, NAA10, FCGR2B, NPIPB11, CXCL14, FKBP7, RPL23A, MFAP3, TINAGL1, KCNK3, PNMA8B, RAD51C,
NHERF4, DPP7, GPR137C, BBOX1, ASB13, LAPTM5, ATP13A3, CNOT12, IL17RC, HDAC1, AK3, FSTL4, OR51B5, TMEM156, TRIM55, MYO10, HIBCH, TBL2, JAK2, CNTFR, ILF3, NKG7, SLC25A31, CLPTM1L, SVOPL,
RAD54B, ZNF385B, DHODH, ASGR2, TRMT10B, TTYH2, NSG1, EHMT1, IFT172, PWWP2A, TEAD1, ZG16, ZNF554, PPFIA4, GPS1, ANKRD62, KIF4B, PPAT, RNF207, ALG9, NCKAP1L, CSRNP2, TSSK6, LGALS13, INS-IGF2,
AGXT2, VASH1, POU3F1, SERPINB8, LPAR1, OR6B3, HSPE1, GJA10, TARDBP, NHSL3, CNNM2, ZNF442, ITGB6, NUCB1, OSMR, TSPAN11, TRIM38, SLC25A22, YPEL1, OR13J1, MYOT, VTI1A, GON7, CNFN, GRTP1,
RGS20, FOXL2NB, MB, MYORG, SIGLEC9, DNAJA2, TUT4, H2AC21, FAM20C, TMEM63A, PLEKHA4, COPA, IFITM5, PGGHG, MAGED2, COMMD3-BMI1, HMGCLL1, ZNF860, TMT1B, EID3, INPP5D, CBLIF, GNAO1, LRRC8E, CFAP300,
PCSK6, TRAPPC14, GCK, PCM1, GOLGA6D, H2BC9, PPCS, PRDM12, TTC21B, DHX40, ARID1B, PROZ, TRDV3, ZNF248, CHPT1, LIN7B, RNF11, TARBP1, GFPT2, BEST1, GPSM1, ISG20L2, VDAC2, EEF2KMT, TP53TG5,
TRAJ48, INPP5J, DHPS, FAM131C, DZIP1, GRIK5, SLC23A1, FMO3, NUP107, DNAJC25-GNG10, OIT3, PDX1, SMCP, PPP5C, KAT14, TRAF5, SLC37A3, BDH2, CELA3B, VGLL2, C6orf141, TRAPPC9, NTNG2, ISM1, CARNS1,
MAGED4, ACTG2, SF3B4, SMARCD1, SLC22A3, SNTB1, GTPBP3, BSG, APC, LBX1, CYP7B1, PDLIM4, THEMIS2, KCNIP3, VWA3A, ZDHHC16, ADRA1A, ERVMER34-1, BEAN1, NKX3-2, PSMB1, SH3BP2, WNT5A, CTDP1, HSF2BP,
PTH2, PJVK, GOLGA6C, EGLN3, FOXP2, STAT4, DCSTAMP, MRPS11, CHRM3, C19orf84, NOXA1, SIK3, C14orf180, TINCR, THNSL1, ZSCAN25, MMUT, FGF11, ALPP, IL22RA1, SERPINA1, MARCO, NTSR2, TMEM225, CEACAM20,
NSMCE3, GNAL, SHISAL1, POP1, IFT70B, ABLIM3, SLX4IP, HLA-DRA, AK7, PHYKPL, FAM241B, CLN5, SCYL1, SSTR5, DERPC, ZBTB37, KIF1C, ZNF781, INVS, PINLYP, IGLV1-36, VPS4B, CNDP2, S100P, SDHAF3,
PIGZ, GRM2, ZNF304, TRBC1, LRSAM1, ZSWIM8, KIAA0586, NANOS1, PCDH17, ANGEL1, ACAT1, KRTAP9-8, FAM240A, KIAA1549L, CDC25C, THOC7, KIDINS220, LDB2, KLHL26, ANAPC10, CCT7, TRIM35, RAP1GAP2, AAAS, UBE2D1,
TTI2, PROK1, CWC22, RFC2, PINK1, C7, CDH1, C1orf210, SOD2, NFKBIA, UBN1, ZNF691, TRPA1, ILF2, CSTA, SUV39H2, HBG1, NEFH, KBTBD13, CCDC126, ZNF846, KRT85, ACTBL2, CLINT1, TRBC2,
RELT, GYPA, DDX47, MACO1, PLSCR2, OTUB1, A2M, SLC6A4, CACNB2, SF3A1, RIMOC1, AQP5, ZNF764, TZMP1, LNX2, NME4, ATAD2, TPPP3, CTSL, CRCT1, FUCA1, HSPH1, FARP2, MAPK12, MTSS2,
LEFTY1, SIRT6, SIX1, TMEM143, EDEM2, ONECUT1, XTBD1, LY86, PPP1R36, BEND4, SWAP70, HACE1, NDUFAF5, PRADC1, CACNG2, WNT10B, DMKN, ARVCF, RIPPLY1, C11orf65, UNC13D, PEBP4, COMMD8, FOXL3, KIAA2012,
OR2Z1, WNT8A, CCDC25, FAM199X, STAR, PANK3, PSG4, APOD, AIP, CHM, OR5A2, VAMP3, RORC, SERPINB13, MCCC2, ZNF155, MTG2, CTDNEP1, ZFAND6, COL4A1, LCN10, CDKAL1, GAB3, RSRC1, TRAV7,
NDUFA2, ANLN, PLPPR1, CRYAA, RANBP17, MYL3, MICU2, UBR2, PNLIPRP3, UBE2D4, TPK1, UBA5, ACTC1, ACSM2B, TRMT5, NECTIN2, PBK, CCKBR, GRP, AOC3, ZMYND10, DRAXIN, IGHV3-74, MLXIPL, CCT6A,
MPV17L, GOLGA7, DEFB126, MTX1, SPIC, AFM, SLC12A4, SLC22A13, MYBPC3, PEPD, GBP1, RPL36A-HNRNPH2, NSF, LAMP1, TIA1, TBC1D3H, KDM5B, INTS9, ELK3, ATF7-NPFF, PCDH20, SCN7A, MBOAT4, ATP1A4, BACE1,
CD160, CASZ1, ACER1, TMEM175, ARFGEF3, NT5DC3, SMIM36, ZNF276, VGLL1, RNF216, PHLDA2, ST6GAL2, LINC03040, SIPA1L3, FCGRT, IGSF21, WIPI2, INKA2, PDGFD, HOXD9, WWC2, CCDC140, RAPGEFL1, SIGIRR, MAP3K3,
ZNF230, CDYL, SNX15, CHMP6, DHDH, SLC6A12, SGO1, ANAPC13, PPP2R3A, KRT32, PLAAT5, NUP160, ARL16, SMAD6, ITPKA, RBM43, IQCJ, POFUT1, TREX1, ZNF570, GTF2F2, ANGPT4, GDPD4, PLSCR5, NDUFA12,
FASTKD5, S100A9, TRAT1, KLHDC4, PLXDC1, SP5, IQCF3, ZNF70, LETM1, CDK20, HDAC11, PEX16, TOMM40, PRKAR2A, IGLJ5, DLST, ASCC1, EML4, CHML, RTRAF, DCHS1, FGF2, CLEC4D, CA2, TSPAN5,
OR5M8, CMIP, TNFRSF8, MBD3, DBX1, ARHGEF28, PVALB, IGLC7, BANP, CTIF, SRF, KANSL1L, HBZ, KRTAP7-1, TRAV26-1, SH3BP5L, TPD52L1, PTH2R, HMG20B, CILP, DCDC2, COL18A1, GNAI2, NSUN7, NEUROD1,
LHCGR, TRIM16, RIT1, THRAP3, VWCE, BCDIN3D, NUP50, OR10P1, SHISA5, CDH20, TGIF1, CNIH1, PROSER2, TRAF1, ANKS4B, LBX2, CEP120, SRGAP2B, WNT2B, PI3, TRAJ32, MEI1, ATP13A4, NUTF2, FRRS1,
TRAJ43, TMEM253, PSMD6, CABP7, SPINT1, NHLRC3, NEUROG3, RNF130, MAGEB6, SLC16A4, VPS13D, CBY3, UBXN4, TWNK, FLRT2, POF1B, CELSR1, BNIP2, FHL2, METTL5, TNNI1, UBASH3B, CDK13, ATP9A, RBM10,
NUTM2D, CDKN3, OR4K1, BTBD9, KLHL7, MYOZ2, CALML5, WBP2, NSMCE2, RUFY3, OPA1, LRRTM3, KRT74, SLC4A11, TLX1, BFSP2, HPSE, ZNG1E, IPCEF1, SUSD5, FCRL5, CTAGE1, RIPPLY3, CFAP141, SLC25A52,
PDHA1, POTEH, PAX1, KCNN1, MAP3K21, TRAV13-1, TMEM209, F2, GALP, GSG1, ERLIN1, CHODL, VAT1, TTC32, CA10, NUDT9, TMEM237, RPL22L1, MYLK, ATXN3, NAPA, TMEM240, GRIPAP1, MICAL1, SLC31A1
